Gene list: PMC4669165-pone.0144014.s009.xls-Up list-Symbol
Species: Homo sapiens
Database: Enrichr library Rummagene signatures
Study: PMC4669165
Set type: gene sets mined from supplementary tables of open-access papers
Resource: https://rummagene.com/

Labelled up (1027):
AASS AATF ABCA1 ABCC1 ABHD10 ABL2 ABLIM1 ABLIM3 ACO1 ACOT7 ACOX2 ACSL3 ACSL4 ACSL5 ADAM10 ADAM19 ADAM9 ADAMTS15 ADD2 ADGRD1 ADGRF5 ADGRL2 ADM ADORA2B ADRB2
ADSL AGPS AGTPBP1 AHCYL1 AHNAK2 AHR AIDA AIMP1 AJUBA AK1 AK2 AKAP12 AKR1B1 AKR1C1 AKR1C2 AKR1C3 AKR1C4 AKT3 ALCAM ALDH2 AMIGO2 AMOTL2 ANK2 ANKH ANKMY2
ANKRD1 ANKRD13A ANKRD33B ANLN ANTXR1 ANTXR2 ANXA1 ANXA2 ANXA2P2 ANXA3 ANXA5 AOPEP AOX1 AP1S2 AP2B1 APBB2 APLP2 APOBEC3B APOBEC3D APOBEC3F APOBEC3G APOBEC3H ARAP3 ARF4 ARHGAP18
ARHGAP21 ARHGAP23 ARHGAP26 ARHGAP27 ARHGAP29 ARHGDIB ARHGEF10 ARHGEF18 ARHGEF40 ARL2BP ARL4C ARSJ ASB1 ASPH ASXL1 ATF4 ATF6 ATP1A1 ATP1B1 ATP1B3 ATP2A2 ATP2B4 AURKA AXL B3GNT5
B4GALT5 BAG2 BBX BCAR3 BCAT1 BCCIP BCHE BCL2L1 BDNF BEND7 BIN1 BIRC2 BIRC5 BMAL2 BMP4 BNIP3 BNIP3L BTG1 BTG3 C2CD2 CACNA2D1 CACNA2D4 CALD1 CALU CAMK2D
CAP1 CAPG CAPN2 CAPRIN2 CAPZA1 CARD10 CARD6 CARS1 CAST CAT CAV1 CAV2 CAVIN1 CAVIN2 CAVIN3 CBFB CCBE1 CCDC50 CCDC80 CCDC82 CCDC88A CCDC9B CCN1 CCN2 CCRL2
CCT5 CD44 CD55 CD59 CD96 CD99L2 CDC14B CDC14C CDC20 CDC42BPA CDC42EP3 CDC50A CDC6 CDCA3 CDCA7 CDCA7L CDCP1 CDH11 CDH4 CDK14 CDK6 CDKN1C CDKN2C CDS2 CELF2
CENPF CENPV CEP170 CEP55 CFL2 CHIC2 CHKA CHM CHST11 CHST2 CKAP2L CKAP4 CLCN4 CLDND1 CLGN CLIC1 CLIC4 CLIP4 CLPTM1L CMBL CMSS1 CMTM3 CMTM7 CNN3 COL12A1
COL13A1 COL4A1 COL4A2 COL5A1 COL6A1 COL6A3 COL8A1 COMMD7 CORO1C COTL1 COX7B2 CPD CPNE1 CPNE8 CPOX CREB3L1 CREB3L2 CREBL2 CRIM1 CRLF3 CRYBG3 CSF1 CSF2 CSRP2 CTBP1
CTBS CTNNAL1 CTSA CTSC CTSZ CTTNBP2NL CUL4B CYBRD1 CYLD DAB2 DAP DCBLD2 DCTD DDAH1 DDIT3 DDX10 DDX47 DEGS1 DENND5A DENND5B DENR DEPDC1 DERA DHCR24 DIAPH3
DIPK1A DLGAP4 DNAH2 DNAJB6 DNMBP DNTTIP1 DNTTIP2 DOCK4 DOCK5 DPH5 DPY19L1 DPYD DPYSL2 DR1 DRAM2 DSE DST DTYMK DUSP1 DUSP14 DUSP4 DUSP5 DUSP6 DUSP7 ECM1
EDIL3 EFHD2 EFNA5 EGFR EHD1 EHD2 EIF6 ELK3 ELL2 ELP5 EMP1 EMP3 ENC1 ENG ENO1 ENO2 ENPP1 EPAS1 EPB41L2 EPB41L4B EPDR1 EPHA2 EPHB2 ERCC6L EREG
ERO1A ERRFI1 ESAM ETS1 ETV1 ETV4 ETV5 EVA1A EVI2A EVI2B EVI5 EXT1 EXT2 EXTL2 F2RL1 F3 FADS2 FAF1 FAM107B FAM114A1 FAM13A FAM171A1 FAT1 FAT4 FBLIM1
FBN1 FGFR1OP2 FHL1 FHL2 FHOD3 FKBP1A FKBP1C FLNB FLNC FMNL2 FN1 FNBP1 FNDC3B FOSL1 FOSL2 FOXA2 FOXF2 FOXP1 FOXQ1 FRMD5 FRMD6 FSCN1 FST FSTL1 FXYD5
FYN FZD2 FZD7 G0S2 GADD45A GALNT1 GALNT10 GALNT2 GAS2L1 GAS6 GATA6 GBE1 GBP1 GBP2 GBP3 GCNT2 GEM GFPT2 GIT2 GJA1 GLIPR1 GLRX GNA15 GNAI1 GNB1
GNE GNG11 GNG12 GNG5 GNG5B GNS GOLM1 GPAT2 GPC6 GPRC5A GPSM3 GPX1 GPX3 GPX8 GRB10 GSAP GSDME GSTP1 GTF2B GTF2H5 H2AZ2 HBEGF HDLBP HEBP1 HEG1
HIF1A HIPK2 HJURP HMGA1 HMGA2 HNMT HNRNPC HNRNPCL1 HNRNPCL2 HNRNPCL4 HNRNPD HNRNPU HPCAL1 HRH1 HSD17B11 HSD17B12 HSDL2 HSPA13 HYCC1 HYI IDS IGDCC4 IGF2BP2 IGF2BP3 IGFBP1
IGFBP3 IGFBP4 IGFBP6 IGFBP7 IKBIP IL11 IL13RA1 IL18 IL7R IMPA1 INF2 INPP1 IPO7 IPO9 IQGAP1 IRF2BP2 IRS2 ITFG1 ITGA3 ITGA5 ITGA6 ITGB1 ITPRIP ITSN1 JAG1
JUN KHDRBS3 KIF2C KIF3B KIF4A KIF4B KIRREL1 KLF6 KLHL2 KLHL29 KLHL4 KLHL5 KRT7 LAMB3 LAMC1 LAMC2 LAMP2 LAPTM5 LARP6 LAS1L LASP1 LAYN LBR LDHB LDLR
LETM2 LGALS1 LGALS8 LGR4 LIF LIFR LIMA1 LIMCH1 LIPG LIX1L LMLN LMNA LMO4 LMO7 LONRF3 LOX LOXL1 LOXL2 LPAR1 LPIN1 LPIN2 LPXN LRP12 LRP6 LRRC20
LRRC8A LRRC8C LUZP1 LY6K LY96 LYN MACF1 MACROH2A1 MAD2L2 MAFF MAGEA1 MAGEA10 MAGEA11 MAGEA12 MAGEA2 MAGEA2B MAGEA3 MAGEA4 MAGEA6 MAGEA8 MAGEA9 MAGEA9B MAGEC2 MAGT1 MALL
MAML2 MAMLD1 MANBAL MAP1B MAP3K14 MAP3K20 MAP4 MAP7D3 MAPRE1 MAPRE2 MARCHF4 MARCHF6 MARCKS MBP MCAM MCFD2 MCOLN2 MCTP1 MDFIC ME3 MECOM MED30 MED31 MEIS2 MELTF
MET MFGE8 MFN2 MFSD12 MGST1 MICA MICAL2 MICB MID1 MITF MMP14 MNDA MOB3A MORC4 MPHOSPH9 MPP1 MPRIP MRPS10 MSANTD3 MSMO1 MSN MSRB3 MT1X MT2A MTCL1
MTMR2 MTRR MXRA7 MYADM MYDGF MYL9 MYLK MYO10 MYO19 MYOF NAP1L1 NAV1 NAV2 NAV3 NBR1 NCAPD2 NCAPG NCEH1 NDRG1 NDUFA11 NDUFAF3 NECTIN3 NEDD4L NEK2 NEK6
NEK9 NEXN NFAT5 NFE2L3 NFIL3 NGEF NIBAN1 NINJ2 NIPAL3 NME7 NMNAT2 NNMT NOL7 NONO NPAS2 NPC1 NR2F2 NRG1 NRP1 NT5E NUAK1 NUB1 NUP155 NUP43 OAF
OCIAD1 OCIAD2 OGFOD1 OGFRL1 OGT OSBPL10 OSBPL3 OSGEP P3H1 P3H2 P4HA1 PABPC4L PACSIN2 PAFAH1B1 PAFAH1B2 PAG1 PAK1 PALLD PAM PANK2 PAPSS2 PARVA PBDC1 PDE10A PDGFC
PDGFD PDHB PDK1 PDLIM4 PDLIM5 PDZD11 PEA15 PECAM1 PEG10 PFAS PFKP PGK1 PGM1 PGM2 PHC2 PHF19 PHKB PHLDA1 PHLDB2 PHTF1 PHYHD1 PIGK PIH1D1 PIK3C3 PIN4
PIP4K2A PKIG PKN2 PLAAT3 PLAC8 PLAT PLAU PLAUR PLCE1 PLEC PLEKHA5 PLIN2 PLIN3 PLOD2 PLP2 PLXNA1 PLXNA2 PMAIP1 PMP22 PNMA2 PNMA8A PODXL POGLUT3 POLR2E POPDC3
POT1 PPARG PPIA PPM1F PPP1R15A PPP1R18 PPP3CA PRAG1 PRCP PRICKLE1 PRKACB PRKAG2 PRKCA PRKCE PRNP PROCR PROS1 PRPS1 PRSS1 PRSS2 PRSS23 PRSS3 PRSS3P2 PSAT1 PSMD11
PSMD2 PSME3IP1 PTER PTGR1 PTP4A2 PTPN14 PTPRE PTPRG PTPRJ PTPRM PTPRN2 PTTG1 PTTG1IP PTTG2 PTTG3P PTX3 PXDN PXK PYGB PYGL PYHIN1 QDPR QTGAL RAB11FIP5 RAB30
RAB31 RAB32 RAB8B RABGGTB RAC2 RAI14 RANGRF RAPGEF2 RASAL2 RASSF3 RASSF5 RBFOX2 RBMS1 RBMS2 RBMS3 RBPJ RCSD1 REXO2 RFTN1 RGS10 RHEB RHOA RHOBTB3 RIGI RILPL2
RIN2 RIPOR3 RND3 RNF145 ROBO1 ROR1 RPA1 RPAP2 RPF1 RPH3AL RPL7L1 RPS23 RRBP1 RRP7A RRP7BP RTCA RTN3 RTN4 RUNX2 S100A2 S100A3 S100A4 S100A6 SACS SASH1
SAT1 SAT2 SATB2 SBNO1 SDC2 SEC14L1 SEMA3A SEMA4B SEPTIN10 SERINC3 SERPINE1 SERPINE2 SFXN3 SGCB SGCE SGK1 SGMS2 SH2B3 SH3BGRL3 SH3GLB1 SH3KBP1 SH3PXD2A SHC1 SHCBP1 SHMT2
SHOX2 SIGMAR1 SKP2 SLAIN2 SLAMF7 SLC16A3 SLC17A9 SLC20A1 SLC25A37 SLC2A14 SLC2A3 SLC30A7 SLC35B4 SLC35F2 SLC35F3 SLC35G2 SLC39A10 SLC39A14 SLC39A8 SLC43A3 SLC71A1 SLC7A11 SLC9A6 SLCO1B1 SLCO1B3
SLCO1B7 SLFN12 SLFN12L SLIT2 SLK SMAD3 SMARCA1 SMCO4 SMU1 SMURF2 SMYD3 SNAI2 SNAPC1 SNRNP40 SNU13 SNX12 SNX7 SOAT1 SOCS3 SORBS2 SOX9 SPA17 SPAG16 SPARC SPATS2L
SPRED1 SPRY1 SPRY2 SPRY4 SPTAN1 SPTBN1 SRGAP2 SRGN SRPK1 SRPX SSH1 SSR3 SSRP1 SSX2IP STAC STAMBPL1 STING1 STK11 STK40 STRAP STX2 STXBP1 SUB1 SWAP70 SYDE1
SYNJ2 TACC1 TAF1A TAF9B TAGLN TARS1 TASOR TBC1D8 TBL1XR1 TCEAL8 TCEAL9 TCF19 TCF7L2 TEAD1 TENT4A TENT5C TFCP2 TFPI2 TGFB1I1 TGFB2 TGFBI TGFBR2 TGFBR3 TGM2 THBS1
TIMM13 TIMP1 TIMP2 TIMP3 TIMP4 TM4SF1 TM9SF3 TMBIM1 TMED5 TMEM123 TMEM156 TMEM158 TMEM165 TMEM230 TMEM245 TMEM248 TMEM41B TMEM45A TMEM71 TMF1 TNC TNFAIP2 TNFRSF10A TNFRSF10B TNFRSF10C
TNFRSF10D TNFRSF21 TNPO1 TNS3 TNS4 TOMM20 TOMM34 TOX2 TPCN1 TPI1 TPST2 TRAM2 TRERF1 TRIB2 TRIO TRIOBP TSPAN3 TSPAN5 TSPAN8 TTLL7 TUBA4A TULP3 TUT4 TYMS UACA
UBASH3B UBE2C UBE2E3 UBR4 UGCG UGT8 ULBP1 ULBP2 ULBP3 UPP1 UQCC1 UROD USP40 UTRN VAMP3 VCL VEGFC VIM VOPP1 VPS37B WBP11 WDFY1 WIPF1 WLS WSB1
WSB2 WWTR1 XPOT YAP1 YBX1 YBX3 YOD1 YWHAB ZBTB18 ZBTB38 ZC3H12C ZCCHC24 ZDHHC2 ZEB1 ZFAND5 ZFR ZIC2 ZNF185 ZNF207 ZNF512 ZNF518B ZNF532 ZNF608 ZNF655 ZNF697
ZNF804A ZNHIT6
